# FOXS1 (forkhead box S1)

Organism: Homo sapiens
Source: DoRothEA, low-confidence levels D and E
Confidence scale: A (highest, curated) to E (lowest, predicted from motifs or co-expression)

Confidence E, negative mode of regulation (428):
GFRA3, IL17B, TPPP3, SPON2, BCAM, IRAG1, C12orf75, ABHD14A, BGN, MYOZ3, OLFML2A, FBXL22, PDE4C, KLHL35, GNAO1, TBX18, KLHL30, PODNL1, COL6A1, UNC5C, SERPINA3, LEFTY1, HIPK3, ADGRA2, REM1,
MAGED1, PPP2R2B, TSPAN18, OR51E1, LFNG, PAMR1, COL15A1, SNCG, COL1A1, CEBPB, TNFSF12, SEPTIN5, FAP, INMT, CAV3, RHBDF1, LIMS2, MEOX1, AASS, JAG2, ENTPD3, CD248, ISLR2, HIC1, SCUBE3,
SLC19A2, CCNJL, SLC51B, LTBP3, MXRA5, SSTR1, IL33R, PDE5A, SEMA5B, SLC26A10P, CCDC3, MCAM, ARHGAP15, ADAM22, EPB41L1, GUCY1A1, PRDX6, MRGPRF, CCN3, MAP6, DHH, NFASC, COL1A2, ITIH3, KANK4,
NR3C1, CDH6, ADAMTS10, COL16A1, GPER1, LOXL1, NTRK2, PSMB9, TINAGL1, SEPTIN4, LRRC75A, PKNOX2, HTR1B, SUSD2, ZNF575, ARHGEF25, CCND1, FSCN1, CCDC80, ALOX15B, HCFC1R1, GJA5, CCDC28B, AIF1L, MRAP2,
SEPTIN8, NPY1R, CALM3, PTN, DRD1, LSP1, ACAN, ZNF362, PLPPR4, INKA1, FAM171A2, CMKLR1, DPT, IGDCC4, NRM, F10, SSRP1, AZIN2, IGFBP7, FGF1, RXRG, CDH11, RASSF9, MRC2, DBH,
HVCN1, EFEMP1, MXRA8, COXFA4L2, S1PR5, DIPK1C, ATP2A3, FPR2, NTHL1, MYH10, MYLK2, FOXD3, ASPN, PDLIM7, TCF21, ANTXR1, DGKB, GUCY1A2, NR2F2, MAPRE2, CLEC11A, CX3CL1, PMEPA1, PHLDA3, ITIH5,
MMP23B, AK5, PAGR1, SYNDIG1, JAM2, RGS5, MEOX2, GPX8, BFSP1, MAMSTR, CRIP2, ISYNA1, LAMC3, ELN, IGFN1, MASP1, BCL6, IFI44, SOX18, WFDC1, ASB2, ITGA11, PLD4, SSC5D, FRY,
CARNS1, PGF, PDGFRB, PTGIR, ADRA1D, TRPV2, NHLRC4, ANKRD29, LRRC17, CYS1, ISLR, NMUR1, FZD2, NREP, KIAA1755, NRIP2, GRIP2, SLITRK6, WSCD2, OLFML1, DCLK3, RTN4RL2, ADRA2A, CRABP2, RGS3,
LRRC4B, SEMA5A, COL8A2, SLC29A1, PLEKHH3, ACE, SCARA3, ARAP3, IFI44L, TGFB1I1, CMTM5, COL26A1, FOXC2, TBX2, SLC17A7, MYCN, TRIOBP, TNFSF15, C1QTNF6, RAMP2, ARHGEF40, PTHLH, EMCN, DKK3, DOK4,
AJUBA, ZNF618, GAL3ST4, CCDC102B, STMN3, AFAP1L2, GCK, SYTL2, SYT12, ANO1, GIPC3, CAVIN1, RASL12, COX4I2, TSPAN11, SLC31A2, PCBP4, LUM, COL3A1, ECRG4, EXOC3L2, PCED1B, MYO3A, SLCO4A1, GUCY1B1,
ZBTB16, MYOC, SMO, ITGBL1, SLC1A3, RUSC2, RAB7B, FN1, GLI1, LRRC55, LRRTM1, DDAH2, FZD1, CXCL12, CC2D2A, FCER1A, GLUL, SPNS3, LMO2, PTCH2, CAPN5, FBN3, ENC1, ATP1B2, SLC6A1,
EPHB3, SSPN, ZBTB46, FNDC5, CAMK2G, HHEX, RERGL, PLXDC1, ST6GAL2, NRARP, C1orf198, RCOR2, EXOC3L4, PRSS35, JAG1, FMOD, CD34, CDX1, MMP11, NOTCH3, CCM2L, PNMA6A, MIR1915HG, GLI2, FRZB,
MDK, SLIT3, PCOLCE, HIGD1B, PTGDR, DACT3, TRIL, ECSCR, GLIS2, SRRM4, RGS6, ADAMTSL2, CPXM2, PRRX2, CXXC5, PTMS, SRL, CLEC3B, NXPH3, FREM1, CAVIN3, OGN, PLXND1, CDH5, GLT8D2,
IL34, EXTL1, B4GALNT1, FLRT2, TBXA2R, PPP1R9B, TEDC1, GALNT16, ELL2, MARVELD1, RARG, VASN, MFAP2, APLNR, UBA7, THY1, ZNF488, ECM2, EDNRA, IFIT2, NTF3, PDE1A, ACTA2, CNPY4, CXCL14,
CACNB3, FKBP5, HAAO, CRHBP, S100A4, C1QTNF2, BAD, EPHA3, SERPINI1, LGR6, COL5A1, PLA2G4C, KCNK17, SGCA, MRPS6, TMC7, RGS7BP, C2orf81, TMEM74B, KAZALD1, FBLN7, SCN4B, OLFML2B, MYL9, FOXF2,
GPR176, ASIC1, CYTH3, LINGO1, PRDM16, OAZ2, ZNF423, NRGN, PDLIM2, SERTAD4, SSUH2, TMEM119, LYL1, TCF19, IER5L, PLAC9, RRAS, NAP1L3, CDH13, PDGFB, GSTM5, PRTFDC1, HEYL, ARVCF, FEZ1,
C1orf54, IFI27, GNG11, FOXL1, PLS3, KDR, DBP, MAGED2, KLF15, PRCP, KCNE1, CALHM5, CCDC102A, DCX, RUSC1, ARHGAP22, MSC, RTL8C, SEMA3D, MYOZ1, GJC2, TSPAN2, PDZD4, CAND2, MT1X,
SPARC, HEY2, PPIC
